# positive regulation of ATP-dependent activity

Organism: Homo sapiens
Source: Harmonizome dataset GO Biological Process Annotations 2023
Set type: biological process
Association: gene-biological process associations from curated gene annotations
Measurement: association by literature curation

Any process that activates or increases the rate of ATP hydrolysis by an ATPase. (Gene Ontology, GO_0032781)

Genes (40):
AHSA2P, CHTOP, ATP1B3, ALDOB, GABARAPL2, TPM1, PFN1, FXYD2, MYL4, SSBP1, TOR1AIP1, POT1, ATP2A1, TOR1AIP2, DNAJB11, PFN2, DNAJB1, PLSCR1, MSH3, MYL3, DHX9, MYBPC3, DNAJC10, RYR2, MSH2,
TNNT2, ATP1B2, ATP1B1, DNAJB2, MSH6, AHSA1, VMP1, DNAJC24, SETMAR, FGF10, UHRF1, RGN, DNAJC9, TNNT3, HNRNPU

Link: http://amigo.geneontology.org/amigo/term/GO_0032781
